Organism: Homo sapiens
Source: Enrichr library ARCHS4 TFs Coexp
Set type: genes whose expression correlates most with the named gene across public RNA-seq samples
Resource: http://amp.pharm.mssm.edu/archs4

Genes (299):
AAR2, AC003989.3, AC006449.1, AC006449.2, ACTR3, ADNP2, AEN, AGO1, AHCTF1, AL590762.7, AMD1, AP000349.1, AP000349.2, APEX1, ARL6IP6, ATF4, ATG16L1, ATXN1L, BEND3, BNIP3P9, BRD1, BRME1, BRPF1, BZW1, CAMKMT,
CAPRIN1, CCDC42, CCM2L, CCNA2, CCNB1, CCNE1, CCT3, CCT5, CD48, CDC25A, CDCA5, CDK12, CDKN2AIP, CDR2, CDV3, CDYL, CEBPZ, CEP192, CEP85L, CES5AP1, CHERP, CNOT1, CPSF7, CSDE1, CSE1L,
CSRNP1, CYLD, DCLRE1B, DDX12P, DDX21, DDX3X, DDX42, DERL1, DESI2, DHX15, DHX33, DHX9, DIAPH1, DNAJC2, DPM1, EEF1A1, EIF3A, EIF3B, EIF3D, EIF3EP1, EIF4B, EIF4G2, ELK1, ERI1, ESCO1,
ESRP1, ETF1, FAM53C, FASTKD3, FBXO30, FP325331.1, FRAT2, FRG1GP, FTSJ3, G3BP1, GATA6, GATAD2A, GIMAP6, GLDC, GNA13, GPR174, GRB2, GTF3C4, GZF1, HASPIN, HEATR1, HNRNPC, HNRNPF, HNRNPL, HSP90AB1,
HSPA8, HSPD1, HTR5BP, ICE1, IL11RA, IL27RA, IL9RP3, INO80B-WBP1, IPO4, ISY1-RAB43, ITPRIP, JADE2, KB-1562D12.2, KDM2A, KHDC3L, KIF11, KLF11, KLF16, KLHL15, KLHL18, LBR, LSM14A, LVRN, MAML1, MAP3K4,
MARS2, MATR3, MCL1, MCMBP, MED26, MEPCE, MEX3C, MGME1, MIER3, MIS12, MLX, MSH6, MTHFD2, MTND4P10, MTX3, MYBL2, NAA11, NAA50, NEMP1, NHEJ1, NOLC1, NOP14, NOP2, NPM1, NRAS,
NRBF2, NRK, NUDT21, NUFIP2, NUMB, NUP153, NUP160, NUP205, NUP50, OR52D1, OSBP, OTUD4, OTULIN, P2RY10, PABPC1, PABPC4, PAPOLA, PCNA, PGLYRP2, PIAS3, PIP4K2C, PLAGL2, POLR3E, POM121, PPIAP30,
PPP1R15B, PPP1R3D, PPP4R3A, PPP4R4, PPRC1, PRCC, PRDM4, PRKCH, PRPF38A, PSME3, PSME4, PTBP1, PTPN12, RAMACL, RBM12, RBM3, RCC2, RDH14, RFWD3, RIOX1, RNPEP, RP11-1275J23.3, RP11-1J11.1, RP11-277E18.2, RP11-2C24.5,
RP11-366M4.11, RP11-468E2.6, RP11-488L18.3, RP11-586E1.1, RP11-601H16.1, RPL3, RRP9, RUMY4, SCAF8, SDE2, SERPINA5, SESN2, SF3A3, SIN3A, SLAMF1, SLC25A19, SLC30A1, SLC38A1, SLC52A3, SLC7A6, SMAD7, SMARCD2, SMCR8, SNX20, SOX15,
SP3, SPATA2, SPATA9, SPG7, SPRR2F, SRF, SRRT, SRSF1, SRSF2, SRSF3, STAT1, STK35, STRAP, SUMO2P3, SUPT16H, SYNCRIP, SYTL3, SZRD1, TAF4B, TAF7L, TAS2R3, TBC1D22B, TBK1, TCEA1, TCOF1,
TCP1, TEAD4, TENT5B, THAP12, TIFA, TLK2, TM9SF3, TMEM123, TMPRSS5, TOMM70, TPM4, TPX2, TRAPPC10, TRAPPC8, TRAT1, TRAV41, TRAV6, TRERF1, TRIM26, TRIP12, TSN, TSPYL2, TSR1, UBE2Q1, UBE2Q2,
UBTF, URB2, USP1, USP39, USP7, VCPKMT, VN1R87P, WARS2, WASHC2C, WDR43, WDR53, XPO1, XRN2, YRDC, ZBTB24, ZDHHC20, ZFP91, ZNF217, ZNF559, ZNF592, ZNF600, ZNF761, ZNF777, ZSCAN26

Gene set: ZBTB2 human tf ARCHS4 coexpression
